# 3-oxo-5-alpha-steroid 4-dehydrogenase (NADP+) activity

Organism: Sus scrofa
Source: Gene Ontology annotations
Aspect: molecular function
Evidence codes: IEA electronic annotation; ISS sequence or structural similarity

Catalysis of the reaction: 3-oxo-5alpha-steroid + NADP+ = a 3-oxo-delta(4)-steroid + H+ + NADPH.

Genes annotated directly (3):
- LOC100525350 (polyprenal reductase): enables, IEA
- SRD5A1 (steroid 5 alpha-reductase 1): enables, IEA
- SRD5A2 (steroid 5 alpha-reductase 2): enables, IEA; ISS

Identifier: GO:0047751
Parent terms: is a 3-oxo-5-alpha-steroid 4-dehydrogenase activity; is a enone reductase activity
